Set: TKKK
Species: Homo sapiens
Database: Enrichr library DepMap CRISPR GeneDependency CellLines 2023
Set type: genes whose CRISPR knockout reduces the fitness of a cancer cell line
Resource: https://depmap.org/

Genes (312):
ACAP3, ACOX1, ACSL3, ADNP, ALX3, APH1A, ARF1, ARF6, ARHGAP11A, ARHGAP29, ARPC2, ASF1B, ATP5MG, AURKAIP1, BBLN, BET1, BRK1, BRMS1, BTBD9, C16orf95, C1orf122, C1QTNF4, C8orf33, CACNB1, CADM1,
CALML6, CAMLG, CAMTA1, CARM1, CASC3, CCDC12, CCDC43, CCNC, CCNL2, CD3D, CDH1, CDK6, CENPX, CEP131, CERS2, CIAO2A, CIT, CITED4, CKS2, CLK2, CMIP, CNOT2, CNOT9, COG6, COX10,
COX6C, COXFA4, CROCC, CRYGD, CTNNA1, CTNND1, CYB561D1, CYB5R4, CYC1, DDA1, DEFB129, DHX35, DNAJB6, DOCK5, DPM2, DVL1, E2F3, EFR3A, EGFR, EIF4H, ELOF1, EPOP, ERBB2, ESPN, FAAP20,
FAF2, FASN, FBLIM1, FBXL14, FBXO11, FDFT1, FERMT2, FIS1, FLII, FNDC10, FOSL2, FOXO3B, FZD5, GABRD, GET1, GGNBP2, GLI4, GMNN, GOLGA6D, GOLGA6L6, GOLGA8R, GON4L, GORASP2, GRHL2, GRK6,
H1-2, H2AC7, H2AC8, H3-4, H3C4, H4C1, H4C7, HAPSTR1, HES2, HES3, HNF1B, HNRNPR, HOXC13, HPD, HSBP1, HSF1, ICMT, IGLON5, ILK, IMPDH2, INHBE, IPO5, ITGA3, ITGB1, KATNB1,
KCNJ9, KLF5, KLHL11, KLHL21, KMT2D, KRABD5, KRAS, KRT33A, KRTAP10-1, KRTAP10-9, KRTAP9-6, LAGE3, LCN6, LENG1, LENG8, LLPH, LRRC1, LRRC37A2, LSM12, LST1, LTAP1, MACF1, MAEA, MARCHF5, MARK2,
MBTPS2, MED10, MED24, MED7, MEGF6, MEIOC, MIB2, MICOS10, MICOS13, MMP23B, MORN1, MRPS25, MT2A, MUC20, MYB, MYBL2, MZT2A, NASP, NCKAP1, NCOA6, NDE1, NDUFA2, NDUFA6, NDUFA8, NDUFAF3,
NDUFB4, NDUFS1, NDUFS2, NDUFV1, NFE2L2, NFRKB, NFYA, NIPBL, NISCH, NPEPPS, NSRP1, NUP188, NUP35, NUTM2A, OLFML3, OR1E2, OR2V2, OR4K1, OR6C6, OR8A1, OTUD5, PABIR1, PAQR6, PARD6B, PC,
PCNX3, PDCD6, PEX13, PEX14, PEX6, PHF12, PIGW, PLEKHM1, POGZ, POLR3D, POM121, PRDM16, PRKCZ, PRR7, PRRC2A, PTBP1, PTDSS1, PTK2, PTP4A1, PXN, RAB3D, RAB6A, RAB7A, RABL2A, RAC3,
RBM10, RBM12, RBM15, RDM1, RGP1, RGPD4, RHOF, RHOT1, RHPN1, RIMBP3, RNF168, RPP25L, RPRD2, SCAF1, SCG5, SDF2L1, SDF4, SETD2, SETDB1, SETX, SHC1, SIGLEC11, SLC25A38, SLC25A41, SLC39A10,
SLC3A2, SMARCD1, SMIM1, SMIM3, SNRNP48, SOS1, SPAG5, SPATA31A7, SPATS1, SPTSSA, SQLE, SREBF1, SREBF2, SRRM2, STAMBP, STK3, STX4, STXBP3, TACC3, TADA3, TAF5L, TAF6L, TBX3, TCERG1, TEAD4,
TEFM, TEPSIN, THAP3, THRAP3, TMEM240, TNPO1, TOX4, TP53BP2, TP73, TRIP13, TROAP, TSPYL5, TTC7A, TUBB4B, TUBG2, UBA5, UBE2H, UBE2J2, UBE2S, UBE2Z, UBR5, UFM1, UQCRB, USP18, VOPP1,
VPS29, WDR26, WDR86, XKR8, YAP1, YPEL1, ZBTB45, ZC3H13, ZNF143, ZNF587, ZNF593, ZNF730
